# branched-chain-amino-acid:2-oxoglutarate transaminase activity

Organism: Escherichia coli K-12
Source: Gene Ontology annotations
Aspect: molecular function
Evidence codes: IBA biological aspect of ancestor; IDA direct assay; IEA electronic annotation

Catalysis of the reaction: a branched-chain amino acid (L-leucine, L-isoleucine and L-valine) + 2-oxoglutarate = L-glutamate + a 2-oxocarboxylate derived from the branched-chain amino acid.

Genes annotated directly (1):
- ilvE (branched-chain-amino-acid aminotransferase): enables, IDA PMID:378964; IEA; IBA

Further genes annotated to more specific terms (1):
- tyrB (tyrosine aminotransferase)

Identifier: GO:0004084
Synonyms: branched-chain amino acid aminotransferase activity; branched-chain-amino-acid transaminase activity
Parent terms: is a amino acid transaminase activity
Child terms with annotated genes: L-leucine:2-oxoglutarate transaminase activity (2); L-valine:2-oxoglutarate transaminase activity (1); L-isoleucine:2-oxoglutarate transaminase activity (1)
